# interleukin-17 receptor activity

Organism: Caenorhabditis elegans
Source: Gene Ontology annotations
Aspect: molecular function
Evidence codes: IBA biological aspect of ancestor; IEA electronic annotation; NAS non-traceable author statement

Combining with any member of the interleukin-17 family of cytokines and transmitting the signal from one side of the membrane to the other to initiate a change in cell activity.

Genes annotated directly (2):
- ilcr-1 (Interleukin cytokine receptor-related protein 1): enables, IEA; IBA
- ilcr-2 (Interleukin cytokine receptor-related protein 2): enables, IEA; IBA

Complexes and other annotated entities (1):
- Interleukin-17-like receptor complex: enables, NAS PMID:28099418

Identifier: GO:0030368
Synonyms: IL-17 receptor activity; IL-17R
Parent terms: is a cytokine receptor activity
